Disease: Senior-Loken syndrome 8
Species: Homo sapiens
Database: Alliance of Genome Resources disease annotations
Description: A Senior-Loken syndrome that has material basis in homozygous or compound heterozygous mutation in the WDR19 gene on chromosome 4p14.
Identifier: DOID:0061282
Synonyms: SLSN8
Parent terms: is a Senior-Loken syndrome
Evidence codes: IAGP association of genotype and phenotype

Associated genes (1):
- WDR19 (WD repeat domain 19): implicated, IAGP
